Compounds and their targets, DrugCentral
Organism: Stylophora pistillata

acetazolamide: Alpha carbonic anhydrase (CA; pKi 7.8; enzyme)
acetazolamide: Carbonic anhydrase (CA2; pKi 7.13; enzyme)
brinzolamide: Alpha carbonic anhydrase (CA; pKi 7.32; enzyme)
brinzolamide: Carbonic anhydrase (CA2; pKi 6.77; enzyme)
celecoxib: Alpha carbonic anhydrase (CA; pKi 7.47; enzyme)
celecoxib: Carbonic anhydrase (CA2; pKi 6.16; enzyme)
dichlorphenamide: Alpha carbonic anhydrase (CA; pKi 6.37; enzyme)
dichlorphenamide: Carbonic anhydrase (CA2; pKi 7.1; enzyme)
dorzolamide: Alpha carbonic anhydrase (CA; pKi 7.74; enzyme)
dorzolamide: Carbonic anhydrase (CA2; pKi 6.95; enzyme)
ethoxzolamide: Alpha carbonic anhydrase (CA; pKi 7.4; enzyme)
ethoxzolamide: Carbonic anhydrase (CA2; pKi 6.98; enzyme)
mafenide: Alpha carbonic anhydrase (CA; pKi 7.08; enzyme)
mafenide: Carbonic anhydrase (CA2; pKi 6.29; enzyme)
methazolamide: Alpha carbonic anhydrase (CA; pKi 7.67; enzyme)
methazolamide: Carbonic anhydrase (CA2; pKi 6.88; enzyme)
sulfanilamide: Alpha carbonic anhydrase (CA; pKi 6.44; enzyme)
sulfanilamide: Carbonic anhydrase (CA2; pKi 6.52; enzyme)
sulpiride: Alpha carbonic anhydrase (CA; pKi 6.37; enzyme)
sulpiride: Carbonic anhydrase (CA2; pKi 6.38; enzyme)
sultiame: Alpha carbonic anhydrase (CA; pKi 7.34; enzyme)
sultiame: Carbonic anhydrase (CA2; pKi 6.91; enzyme)
topiramate: Alpha carbonic anhydrase (CA; pKi 7.54; enzyme)
topiramate: Carbonic anhydrase (CA2; pKi 6.44; enzyme)
valdecoxib: Alpha carbonic anhydrase (CA; pKi 7.54; enzyme)
valdecoxib: Carbonic anhydrase (CA2; pKi 5.24; enzyme)
zonisamide: Alpha carbonic anhydrase (CA; pKi 6.59; enzyme)
zonisamide: Carbonic anhydrase (CA2; pKi 6.19; enzyme)
